KLF1 (KLF transcription factor 1)
Homo sapiens, ChEA3 tissue library, liver

Content: genes co-expressed with the factor in samples of this tissue

Co-expressed genes (300):
ALAS2, EPB42, GYPE, SLC4A1, FECH, KEL, ICAM4, GYPC, MYL4, GYPA, LYL1, ADD2, ABCB10, PPOX, HBA1, EIF5AP2, GYPB, TAL1, RHCE, ANKLE1, ERMAP, HMGB2, UBAC1, CPOX, IL40,
HBG2, FAM117A, CTC-756D1.1, UROD, PHOSPHO1, OSBP2, SPTB, E2F2, HBA2, RFESD, PRDX2, HEMGN, TSPAN32, DNAJC6, SHISA7, FHDC1, UROS, RHAG, SLC25A37, EPB41, BTNL10P, TRAK2, BLVRB, HMBS, KCNH2,
SPMAP2L, RUNDC3A, NCAPG, YPEL4, PIM1, AHSP, SOFU1, EPOR, SPTA1, STK11, NFE2, TFDP1, NT5DC4, ANK1, YOD1, PIP5K1B, MINPP1, KIF15, NARF, TANGO2, CD36, CENPE, SPATA9, AMMECR1, SLC38A5,
BPGM, Z84721.4, TMCC2, BTRC, NUSAP1, XPO7, TRIM10, XK, TSPO2, USP15, GATA1, LBR, ERFE, AC073850.6, DCAF12, SLC25A39, CDC27, SLC25A21, LMO2, MFHAS1, RIPOR3, RP13-228J13.6, ARHGAP19, DLGAP5, C21orf58,
C11orf21, SMIM1, BMP2K, LDB1, HK1, HTRA2, AC104389.1, MFSD2B, FBXO5, PIGQ, NATD1, SLC22A16, HBZ, PLK4, CLK3, ARL4A, HMMR, MARCHF8, NUF2, CCNA2, GLRX5, CA8, POLQ, MIGA2, DMTN,
MYT1, CR1L, HBM, VRK1, ASIC4, TENT5C, TMPO, H1-2, E2F8, ITGA4, KRT1, RBM38, ZNF273, HJURP, KREMEN1, TFRC, MARCHF3, H1-5, GBGT1, ABCC13, USP32, TRIM59, EIF4HP2, ORC1, H2BC14,
HBBP1, RUMY2, KIF18A, HBB, KIF11, KNL1, RUMY4, TBC1D22B, ZGRF1, AC005730.2, SLC6A9, USP24, FBXO7, KMT5A, DNAJC9, DUSP21, H1-3, H2BC27P, ACSL6, PRG2, RBL1, NDC80, RRM2, DCLRE1B, RNF144A,
DHRS13, ASPM, CNRIP1, TAF4B, KCTD9P1, BLM, SPN, CIP2A, SEC22C, H1-4, FOXD4L1, C9orf40, LXN, FAM178B, CCNF, CCNB2, NSD2, DPY19L2P1, GMPR, CDC25A, KBTBD8, ANKRD9, TREML2, HES6, GTPBP2,
MARK3, ST3GAL2, GKN2, H2AC21, H2AC7, ABCC5, CENPF, ODAD4, CKAP2L, NBAS, MCM10, ESCO2, H2BC9, RP11-381E24.4, FBXO34, RSL24D1P8, H4C14, SMC2, H2AC18, CFAP77, RAPGEF2, NCAPH, PARPBP, SPC24, RP13-228J13.8,
REXO1L4P, HMGB1P30, MKI67, SIGLEC6, CCP110, ANKRD61, HBZP1, WDHD1, SEPTIN14P12, SLC36A1, IL9R, BRCA2, GAPVD1, AC004381.6, RHD, VCF1, SMC4, CRYBA4, ZNF451, H2AC13, TAFA2, RPP40P2, AC005477.1, GAB1, RP11-381E24.1,
ACHE, RP11-673E1.3, MOB1B, CDC7, FANCI, H2AC20, H2BC12, KIT, NRSN1, H4C6, EXOSC9, TTK, HPGDS, HERC2P2, RP11-20B24.3, EXO1, BORA, TFDP2, ATP1B2, ATG14, RP11-65B23.5, PHF6, H3C4, CKAP2, RPSAP13,
KIF14, CENPU, COL6A5, OR10X1, OR2W3, RP11-107K17.2, H3C7, HMGB3P16, QTRT1P1, WSCD2, H3C12, MIS18BP1, MAS1LP1, GAD1, SACK1A, CDCA2, H4C11, H4C5, PPIP5K2, SPECC1, RP11-549L6.2, SYCP2L, CERKL, DBF4, FAM53B
